microRNA set: PHYHIPL
Species: Homo sapiens
Database: miEAA, NPInter mature

microRNAs (117):
hsa-miR-3152-3p, hsa-miR-137-3p, hsa-miR-3121-3p, hsa-miR-4282, hsa-miR-26a-2-3p, hsa-miR-559, hsa-miR-452-3p, hsa-miR-3163, hsa-miR-1261, hsa-miR-497-3p, hsa-miR-379-3p, hsa-miR-1323, hsa-miR-628-3p, hsa-miR-107, hsa-miR-181c-3p, hsa-miR-26a-1-3p, hsa-miR-340-3p, hsa-miR-522-3p, hsa-miR-570-3p, hsa-miR-494-3p, hsa-miR-708-3p, hsa-miR-4275, hsa-miR-576-3p, hsa-miR-664a-3p, hsa-miR-616-3p,
hsa-miR-367-3p, hsa-miR-29b-2-5p, hsa-miR-302f, hsa-miR-548o-3p, hsa-miR-190a-5p, hsa-miR-654-3p, hsa-miR-2054, hsa-miR-411-3p, hsa-miR-4251, hsa-miR-573, hsa-miR-425-3p, hsa-miR-331-3p, hsa-miR-302a-3p, hsa-miR-663b, hsa-miR-377-3p, hsa-miR-542-3p, hsa-miR-520b-3p, hsa-miR-568, hsa-miR-1304-5p, hsa-miR-302c-3p, hsa-miR-610, hsa-miR-548c-3p, hsa-miR-190b-5p, hsa-miR-3149, hsa-miR-599,
hsa-miR-1279, hsa-miR-548s, hsa-miR-643, hsa-miR-200a-3p, hsa-miR-302b-3p, hsa-miR-548w, hsa-miR-548g-3p, hsa-miR-561-3p, hsa-miR-299-3p, hsa-miR-32-3p, hsa-miR-548i, hsa-miR-302d-3p, hsa-miR-2113, hsa-miR-548d-3p, hsa-miR-96-3p, hsa-miR-373-3p, hsa-miR-302e, hsa-miR-548h-5p, hsa-miR-223-3p, hsa-miR-29b-1-5p, hsa-miR-4299, hsa-miR-1271-5p, hsa-miR-579-3p, hsa-miR-513b-5p, hsa-miR-138-2-3p,
hsa-miR-372-3p, hsa-miR-508-3p, hsa-miR-146a-3p, hsa-miR-195-3p, hsa-miR-141-3p, hsa-miR-520c-3p, hsa-miR-1244, hsa-miR-4329, hsa-miR-548a-5p, hsa-miR-3122, hsa-miR-182-3p, hsa-miR-520d-3p, hsa-miR-548j-5p, hsa-miR-1321, hsa-miR-323a-3p, hsa-miR-143-3p, hsa-miR-20b-3p, hsa-miR-3137, hsa-miR-629-3p, hsa-miR-645, hsa-miR-3161, hsa-miR-512-3p, hsa-miR-362-3p, hsa-miR-513a-3p, hsa-miR-630,
hsa-miR-146b-3p, hsa-miR-548a-3p, hsa-miR-618, hsa-miR-520a-3p, hsa-miR-4261, hsa-miR-548f-3p, hsa-miR-335-3p, hsa-miR-103a-2-5p, hsa-miR-410-3p, hsa-miR-202-3p, hsa-miR-659-3p, hsa-miR-16-2-3p, hsa-miR-142-3p, hsa-miR-548b-3p, hsa-miR-520e-3p, hsa-miR-224-3p, hsa-miR-380-3p
